oxidoreductase activity, acting on the CH-NH group of donors, NAD or NADP as acceptor
Macaca mulatta, Gene Ontology annotations

Catalysis of an oxidation-reduction (redox) reaction in which a CH-NH group acts as a hydrogen or electron donor and reduces NAD or NADP.

Identifier: GO:0016646
Parent terms: is a oxidoreductase activity, acting on the CH-NH group of donors
Child terms with annotated genes: dihydrofolate reductase activity (3); 6,7-dihydropteridine reductase activity (1); methylenetetrahydrofolate dehydrogenase (NAD+) activity (2); methylenetetrahydrofolate dehydrogenase (NADP+) activity (4); methylenetetrahydrofolate reductase [NAD(P)H] activity (1); pyrroline-5-carboxylate reductase activity (6); saccharopine dehydrogenase activity (1); formyltetrahydrofolate dehydrogenase activity (2); delta1-piperideine-2-carboxylate reductase activity (1); thiomorpholine-carboxylate dehydrogenase activity (1); pyrroline-2-carboxylate reductase activity (1); riboflavin reductase [NAD(P)H] activity (1)
Aspect: molecular function
Evidence codes: IEA electronic annotation

Genes annotated directly: enables, IEA (5):
MTHFD2, MTHFD2L, ALDH4A1, MTHFD1, MTHFD1L

Further genes annotated to more specific terms (16):
- AASS (aminoadipate-semialdehyde synthase)
- ALDH1L1 (aldehyde dehydrogenase 1 family member L1)
- ALDH1L2 (aldehyde dehydrogenase 1 family member L2)
- BLVRB (biliverdin reductase B)
- CRYM (crystallin mu)
- DHFR (dihydrofolate reductase)
- DHFR2 (dihydrofolate reductase 2)
- F6SNN4
- F6ZGT2
- LOC697008 (pyrroline-5-carboxylate reductase 2 pseudogene)
- MTHFR (methylenetetrahydrofolate reductase)
- NOXRED1 (NADP dependent oxidoreductase domain containing 1)
- PYCR1 (pyrroline-5-carboxylate reductase 1)
- PYCR2 (pyrroline-5-carboxylate reductase 2)
- PYCR3 (pyrroline-5-carboxylate reductase 3)
- QDPR (quinoid dihydropteridine reductase)
